Organism: Drosophila melanogaster
Source: GTRD 18.06 (part 2 of 2)
Method: at least one ChIP-seq meta-cluster of the factor in the promoter, -1000 to +100 bp from the transcription start site

Bound genes, continued:
Spt20, toc, Agpat2, Non1, CG17597, CG8202, NELF-B, snoRNA:Me28S-G3253, HLH4C, Br140, Prosbeta7, Rpt4, Pask, spg, Hs6st, CG7772, Uros1, lncRNA:CR42736, CG13014, CG3534, CG7519, CG12104, CG15814, lncRNA:CR44895, Ing3,
app, Vps13, CG5721, CG2006, CG6425, CG12325, geminin, Tango11, CG46281, CG8281, Rox8, betaTub56D, CG9875, CG10616, Ube4B, Gnpat, Tdg, CG1492, Brd8, lbk, hdm, CG4611, RpL27A, Septin4, crp,
CG8833, Pi3K92E, alpha-Man-IIb, Nup58, E2f1, Sfxn2, Usp12-46, neb, Dr, eEF2, GM130, Tusp, Axud1, PIG-C, r-l, CG34164, maf-S, Galk, Mlc-c, Trxr1, ND-B14.5B, Arpc2, Myt1, snoRNA:SC35-b, CG1640,
CG12057, Cftr, RN-tre, Stt3B, TM9SF3, CG15362, CG7044, CG6310, CG10347, erm, S2P, MED14, CG6724, Golgin97, GC1, CG31678, CG32313, mad2, Rab1, asRNA:CR44962, CG11168, CG8135, pcm, His2Av, asRNA:CR44031,
CG7656, CG1172, CG10931, CG13384, CG10338, pre-mod(mdg4)-K, CG34315, CG3638, Ipp, dtn, Gem2, ix, Itpr, exu, CG3085, Top3alpha, Dcr-1, jar, S6KL, lncRNA:CR44933, Tsen34, CG2685, Psc, mirr, capt,
asRNA:CR45481, mir-4974, Ip259, Spase22-23, Ugt35D1, Spt7, Lamp1, ATPsynD, CG9586, TM9SF2, CG9609, CG15923, CG33107, cana, wrm2, bel, LBR, CG12320, mRpL50, SMC1, CG31751, Mms19, prg, lncRNA:CR44218, CG45049,
mthl14, CysRS, pre-mod(mdg4)-Z, l(2)k10201, rumi, eIF2Bgamma, CG2875, mod, Mocs2B, CG12773, SKIP, Sirt2, Urm1, CG14408, Nup35, CG33155, CG14968, eIF4B, FBgn0261353, Rab7, RpS29, POLDIP2, CG5478, Npc1a, RpL15,
Utx, Cht2, Pcyt1, Plc21C, Sras, HERC2, CG9630, CG14207, Vsx1, CG11030, kune, CG34132, CG31279, Plod, Elp1, Vlet, Ogdh, CG32772, Pdk, CG32069, snoRNA:Or-aca2, ovo, Duba, RpS2, timeout,
ND-51, CG14610, Tis11, CG31249, CG3907, Tab2, CG13501, CG2247, ZnT77C, COX8, Pex12, Pep, Pgant5, Nrx-IV, CG17734, Cdk12, CG10466, ACC, mon2, Trc8, sina, raskol, Ubr1, MED27, CG34250,
Fancm, alphaTub84B, RhoGAP92B, Bet5, CG34133, Lac, Baldspot, gro, CG42788, pns, Gp210, Cog2, UQCR-14, Vps33B, Torsin, CG13887, SF2, CG46314, shot, CG16787, Ptp10D, CG8837, ash2, Exo84, prage,
CG15445, Bicra, Vps26, pigs, mir-11182, CkIIbeta, CG1703, CG11839, Asciz, CG15465, rogdi, phtf, pkaap, lncRNA:CR45475, mab-21, Fibp, cic, CG1943, Fem-1, Drak, IntS6, U2af38, CG2656, LSm3, CG30100,
solo, Debcl, Alp12, CtsF, sug, CG17127, Dap160, CG4455, scramb1, Rbfox1, cpa, elm, CG31457, CG31522, LSm1, Abl, BRWD3, CG43229, Mst36Fa, lncRNA:CR33963, Mic26-27, CG10984, tRNA:Gln-CTG-1-1, Ctr9, CG11882,
fry, CG42699, SelG, Rca1, SdhC, scny, gig, CG14667, CG8004, Pi3K21B, Prat, nudC, Remo, Npc2a, Mtap, Fign, lncRNA:CR44643, mys, RpL27, Ulp1, Orc5, Chi, Tsp39D, COX7AL2, cib,
asRNA:CR44169, RpL35A, CG30496, pygo, Glo1, sqh, Tnks, Chpf, Cpes, Rpt2, Trissin, VhaPPA1-1, aux, AlkB, Idh3b, bchs, Kmn2, fs(1)h, Zip71B, Atu, Dad1, CG15117, eIF3c, Nlp, Rab14,
Mvl, frj, CG5989, CG8500, CG5466, Zmynd8, PIG-O, CG7099, CG13185, Not1, Mfe2, Son, CG4598, Rpn9, csul, x16, nuf, GlcAT-S, Wdr92, PRL-1, Set, Mip, cnc, l(3)L1231, beag,
Trpgamma, FBgn0267727, l(2)gd1, SCOT, E5, SC35, CG4627, CG18011, SH3PX1, CG7332, Ddrgk1, CG11808, mip40, CG5676, CG11035, CtsK1, RpS24, squ, RpS28b, CG9706, Prosbeta1, Rack1, Sfp26Ad, lncRNA:CR44759, tty,
SPoCk, BOD1, ebi, CG7065, Ufd1, RpL37-1, asRNA:CR45895, CG9590, Ask1, CG8414, Vsx2, CG3500, Phb1, CG1513, Oda, Kdm3, CG17600, Fbw5, CG13123, Fgop2, CG11885, Nup44A, Tsen2, MED25, CG31223,
Epg5, Mps1, Rat1, Pbp49, EMC1, TfIIEalpha, dmpd, Mob2, KLHL18, nmo, tRNA:Lys-CTT-1-2, mRpL28, CG18259, pll, Rala, Cpsf160, Tango10, RpLP0-like, eIF4E1, CG13001, CG9752, CG31516, foi, Gr63a, sba,
promL, ema, Epp, pre-mod(mdg4)-J, Acat1, CtsL1, MED22, Nup75, Ent1, CalpA, ND-75, Dh44, CG11563, dbe, CSN3, Tbcd, CG5439, asrij, MFS15, CG7227, CG1227, Setd3, IntS4, mir-2501, CG33981,
boi, Spt6, pre-mod(mdg4)-U, CG13484, msn, par-1, krz, Tmem18, Mst85C, CG11694, Prx5, RpS15, mfrn, Pex10, kat80, scramb2, Hr96, snoRNA:Me28S-U3344a, Prp31, Sap30, AnxB9, CG33791, zf30C, Nmt, CG5281,
mu2, Etl1, CCT5, CG1265, Gbeta76C, atms, CG11456, PMCA, Hel25E, mtTFB2, Arpc3A, arr, Glg1, Phb2, CG32221, mus301, jet, JMJD4, TM9SF4, DCTN1-p150, AsnRS, Tgs1, Not3, CG6236, Caf1-55,
Rlip, asRNA:CR42871, snoRNA:Me28S-A3407a, lncRNA:CR44097, Sec24AB, CG8516, Slbp, Surf6, Pp2C1, tamo, CG33228, CG13364, CG3744, CG5916, CG31493, vas, Or9a, CG7881, CG6923, SCCRO4, mRpL18, CG12093, nej, pths, beta3GalTII,
Cisd2, Mob4, CG43867, CG4424, CG11474, Usp20-33, icln, U4-U6-60K, svr, CG9030, Nepl3, Tsen15, CG11076, CG17574, Naa15-16, PolA1, drk, Svil, Rm62, Swip-1, TFAM, mei-S332, CG9107, CG9515, ana2,
RpL31, rdgA, Sply, lncRNA:CR33942, SerT, Trm7-32, Tcs5, CycE, unc-5, Elp4, Ibf1, CG10947, CG12236, CCT7, CG42613, CG5327, Bug22, Sox21b, clu, slv, Ote, Pkc98E, CG31729, CG34015, CG13126,
CG32813, Rs1, CG5823, Hsp83, Ankrd49, eIF3b, fwd, CG10353, CG1983, Tsp86D, CG32263, Regnase-1, daed, Sf3b2, CG9300, bi, Ttc7, Coq9, ro, cert, Ppcdc, TfIIA-L, Taf1, CG7966, Spc25,
spirit, ATPsynbeta, CG4854, mthl2, CG7706, RpL14, Lcp9, asRNA:CR44989, ZIPIC, pre-mod(mdg4)-C, Ctr1A, CG33169, mRpS26, Der-2, Kap3, CG44088, CG14646, CG9471, mRpS23, flw, BubR1, Alr, rdx, CG11417, Rabex-5,
CG12159, rept, eIF2beta, CG5787, Bx, asRNA:CR44375, CG8089, CG7600, CG14232, CG3704, ATP6AP2, CG18661, CG8031, Tsp26A, Pisd, CG10165, Zip48C, Nuf2, bbx, ytr, gek, CG14312, InR, CG1824, colt,
Trs31, ND-B18, ReepA, PAN2, CG8531, Nup62, FBgn0031842, TMEM216, babo, pre-mod(mdg4)-AB, Nab2, CG4210, pav, FBgn0034496, CtIP, CG4565, mei-W68, Stam, Tmtc3, Pka-R2, CG1316, vlc, Pdp, CG13698, Prp5,
Atg8a, CG33303, CG3548, mRpS28, AlaRS, Uch-L5, CG6707, CG12054, lncRNA:CR45632, FBgn0052226, lwr, ast, CG31211, CG8034, fidipidine, PolH, crok, CG4042, eIF6, sta, asRNA:CR45912, CG42544, Myo31DF, Pak, Glyp,
snoRNA:Psi28S-2444, wdn, ref(2)P, Dredd, Shmt, CG8441, Sxl, CG7747, CG15533, CG15747, CG15717, ftz-f1, CG32409, CG9667, Cyt-c1, CG30349, CG5793, REPTOR, Socs16D, CG43190, Pak3, CG12851, CG9855, IntS11, CG18081,
PolA2, Nprl3, RpL41, pre-mod(mdg4)-T, asRNA:CR46070, CG11050, CG6282, plu, Rop, kra, RpS23, WASp, ssh, snama, lncRNA:CR44499, CG10738, Spps, CG10324, lncRNA:CR44127, CG7518, CG32276, Egfr, Ttd14, ctrip, SF1,
Dyrk3, SmD3, Sirt4, RpL24, ValRS, lncRNA:CR45433, CG3430, CG43954, Polr2H, CG13096, CG1636, Orc4, Usp2, et, Sec5, EMC6, CG6454, CG11151, Oga, Fbl6, cerv, mir-4973, CG10602, NiPp1, Syx13,
CG9231, CG11970, FBgn0038035, levy, snoRNA:Psi18S-996, lncRNA:CR45939, FBgn0027885, CrebB, ics, asRNA:CR43889, wts, CG14721, CycG, Taf7, CG1307, Enoph, pnt, Dlg5, Sirt1, bol, PolE2, CG7457, Rpn10, Vha55, CG4281,
Pgant6, Mgat2, RpS6, MED8, RhoGAP93B, Sirup, CG1737, eIF3a, Fkbp12, dsd, CG16989, CG6178, Nedd4, CG32579, shrb, RpS19a, glo, CG42832, eIF2Balpha, Hem, CG3520, mEFTu1, asRNA:CR43786, Galphaq, CG2608,
CG3225, CG12065, PIG-H, ItgaPS5, Pp2A-29B, Sry-delta, Mdh2, ORMDL, TAF1B, MFS10, NaCP60E, AP-1mu, jigr1, ubl, lncRNA:CR44536, CG31510, RpS14a, EMC8-9, crb, Tmem131, CG3308, trh, CG8405, THADA, Nacalpha,
Golgin84, mud, gdl, SREBP, bves, Elp2, CG6550, Sec71, Pus1, CG2694, Ance, CG6928, asRNA:CR46104, Pka-C1, asRNA:CR42547, CG9386, Nle, asRNA:CR44850, LanB2, esc, TTLL12, GstO1, Khc, Hmu, CG8726,
ncm, CG7872, Eaf, snoRNA:Or-CD8, nonA-l, bdg, LeuRS-m, lncRNA:CR45388, mRpL22, nanos, mRpL15, CG11583, asRNA:CR44982, Idh, CG15561, CG5757, Aptx, Tm1, snoRNA:Psi18S-1275, SdhA, Rab18, CG11444, CG3808, sgll, CG6066,
Saf6, sub, CG3918, CG32486, snoRNA:gcl-a, CG33493, mir-4957, swm, CG14411, CG3651, Blos4, wac, CG13005, Naa20A, Bet1, asRNA:CR45891, Prp19, CG4610, Blos1, cort, Ns3, CG14795, CG31626, Kap-alpha1, CG6933,
VhaM9.7-b, Ntmt, lncRNA:CR45221, apt, Cpsf100, Daxx, Pat1, CG34163, Trf, Adck5, CG30344, insb, lncRNA:CR45660, FBgn0053199, Sms, CG15120, stwl, EloB, Xbp1, Nup43, fab1, Ubc2, Nop17l, lncRNA:CR44440, spoon,
CG32554, CG42245, CG34348, vret, feo, Bsg, mr, Caper, MCU, p38b, Hr39, Paip2, Pif1, COX5A, DCTN2-p50, snoRNA:M, CG7800, omd, Ras64B, lncRNA:CR43686, CG33695, CG9967, Ras85D, CG30156, crc,
Ak2, 128up, CG7386, lncRNA:CR43431, tRNA:Ser-GCT-2-5, Cf2, CG33144, CG42495, Dph2, asp, spel1, Vps2, Rab8, scaf6, FBgn0261381, Stoml2, tRNA:Gly-TCC-1-2, CG31637, GCC185, PGRP-LD, hfp, Rrp4, tweek, Nhe3, mIF3,
ihog, Ostgamma, C15, Gbeta13F, Rac1, Psi, muc, FBgn0037010, RhoGAP68F, CG12730, CG12877, mRpS29, Fit2, msb1l, RabX1, ey, CG15525, His3.3B, Nph, CG16753, CG3038, Socs44A, park, CG13775, pad,
Ho, Gen, Pgk, Vps29, myd, Pex11c, mRpS17, Cdc37, Cks85A, mTTF, CG6695, Polr2J, CG2701, Sas-6, CG32436, REPTOR-BP, mRpS6, CR43671, CG7394, Xpd, grau, CG4970, Ubc10, Vha68-1, nudE,
CG3558, CG10462, lncRNA:CR46257, cmet, Sema2a, nclb, PTPMT1, Bub1, Pof, Pfrx, LPCAT, Cep97, gzl, Unc-76, ox, cindr, Deaf1, egl, CG42381, Slh, Dora, mthl15, CG16935, HisCl1, kri,
Ravus, Sf3a1, alpha-Spec, ND-B8, gpp, IPIP, Dyb, CG31365, CG8399, dah, CG10979, orion, CG3776, RpLP0, NHP2, CG4884, Rpt6, hpRNA:CR18854, CCT4, CG30373, Serinc, Tpst, CG1074, CG11396, awd,
Cadps, SecS, DCTN6-p27, CG11247, Rim2, pcx, prd1, CG7556, slgA, MBD-R2, Acadvl, FucT6, CG13784, Pits, Unc-115a, eIF3f1, cype, CG3356, Ide, TrpRS-m, simj, CG17364, Gyc76C, snoRNA:Me18S-A469, CG5250,
ATPsynE, Sec13, CG10038, alc, CG5114, slmo, ND-39, Pdss2, Rab21, CG42516, Alg13, grnd, Mtmr6, Mybbp1A, CG12391, mRpL45, Su(Tpl), mTor, CG6843, csw, CG5592, CG14864, mRpL33, kug, CG10874,
Syx17, CG18528, CG8003, CG17486, Vps13B, Prtl99C, lncRNA:CR45347, FBgn0263755, CG2712, CG9213, snoRNA:U49:66Da, inc, Egm, SppL, tRNA:Asn-GTT-1-4, Golgin245, Pde11, yem, CG42542, Psf3, Gpdh1, DUBAI, RpL28, CG33506, Ggt-1,
Cyt-b5, CG12134, wuho, Naa80, ben, Acn, CG7565, RhoU, Mi-2, CG10561, CG46312, Pglym78, Tapdelta, Pi4KIIalpha, 5PtaseI, Rad23, Ptpa, aPKC, Mkp, CG7011, P5cr-2, CG14230, PIG-Wb, RpL19, lncRNA:CR45168,
CG10053, l(2)10685, Atg2, rod, Ythdf, Mocs1, Nost, CG34308, Srp14, Rrp40, ens, Sdc, fu, CG9084, Atxn7, CG14182, Scm, ArfGAP1, CG8613, CG17266, bigmax, chif, Fuca, nod, CG3803,
AIMP1, alt, Ilk, Dis3, Ire1, CG17625, Pex14, Coa8, Sry-alpha, Larp4B, AnxB11, trr, Pal1, ss, Odj, CG33932, CG5934, Nubp2, mRpS22, Rab35, CG1354, Rsph1, FBgn0259705, CG42455, p23,
Ciao1, NC2alpha, CheB42c, yata, ClC-c, Sin1, Rho1, Patsas, BCAS2, CG6650, CG8950, Sgf29, Xrcc2, trus, CG2818, Sec24CD, CG14210, CG4853, RpL23A, Cog3, Dpit47, CG13319, CG10555, tRNA:Trp-CCA-2-2, Sse,
Ptip, Top3beta, CG42637, Vinc, CR43727, okr, Der-1, Snm1, Mfap1, Hs2st, corn, Wdr59, inv, CG44532, CG8677, l(3)mbt, CG7379, lncRNA:CR43912, U2A, Syx1A, Muted, tmod, Dhdds, Sulf1, PolE1,
pix, Herc4, Nufip, Ggamma1, CG12016, Acph-1, CG6966, EMC5, Crk, Ykt6, CSN6, CG16812, RpS17, snoRNA:Or-aca5, RpL34a, CG17219, CG11755, mRpL32, Ctu1, bs, CG4332, CG8915, MED21, asRNA:CR44793, Phm,
alien, CG15528, barc, rempA, ZC3H3, CG34179, Polr2F, Psf2, ari-1, cdm, Mtpalpha, ATPsynC, stl, Vha36-1, Wdr62, Prp3, QIL1, Gale, l(1)G0004, CG10731, Papst2, drpr, lncRNA:CR44994, CG3793, wdb,
CG8026, CG7945, pnr, ergic53, Caf1-105, RanBP3, CG8642, fra, SmD2, Grip84, CG11267, Rtnl1, CNBP, Spec2, qless, yki, lectin-24Db, Acat2, CG8389, Fkbp39, Rab26, CG1486, pn, Polr2E, CG42837,
CG2186, alpha-Man-Ia, TfIIEbeta, CG12991, SamDC, CG13551, CG34376, RhoGAP54D, CG32625, RpL18, Cnb, CG15160, bif, Srrm234, dco, Ppa, Nasp, TAF1C-like, La, alpha-Cat, TBPH, Sec63, msps, CG11722, Mat1,
ND-SGDH, trbl, ND-MWFE, mxc, Rcd-1, cuff, Polr2M, Bap60, CG42518, PlexB, Sf3b1, CG42496, CG5068, CG8366, FBgn0260441, RanGAP, cal1, Cpsf6, Iru, stx, grn, Ocrl, Atg14, RpL18A, YME1L,
Usp32, dom, dock, Nup358, fsd, CG5715, tefu, Fic, Pus10, CG7544, FBgn0082953, Su(var)3-7, CG4949, CG1105, UQCR-Q, CG5214, CG18262, CG5746, Nadk1b, fy, Lnpk, CG42512, Nf-YB, Abp1, eIF3d1,
Hsp68, CG6985, CG17841, snoRNA:Psi28S-2648, RAF2, beta4GalNAcTB, PIG-M, oxt, CG4293, FBgn0037636, RpL8, CG13807, CG32573, Gpat4, Aef1, T48, Sfmbt, CG17593, CG3777, e(r), janB, HDAC4, Pmm2, CR18217, CG1637,
caly, FBgn0026370, CG3735, Ubi-p5E, Jasper, CG12213, mthl1, Amph, Arl5, CG2116, lute, htk, CG33017, RtGEF, eIF3h, Sos, MKP-4, msl-1, Rpt5, CG6051, sima, FAM21, CG13084, CG4927, SoxN,
Ntf-2r, Usp16-45, FeCH, alph, hd, G9a, Sec22, chrb, ArgRS-m, CG7420, CG32533, E(bx), CG10866, Arms, CG12713, mge, lqfR, snoRNA:Me28S-A2113, Raf, CG6195, CG3224, Sgt, ERp44, CG10336, CG11334,
eIF4G2, Polr1F, pre-mod(mdg4)-L, CG4975, Tg, Pp1alpha-96A, unc, Mpc1, jagn, Rab2, STUB1, shg, Abcd3, CG44286, Irp-1B, CG6845, lncRNA:CR44556, MCTS1, Su(var)2-10, CG15390, mip120, FBgn0259234, woc, tRNA:Pro-CGG-1-1, CG4972,
SdhB, Nxf3, RpL22, Npc2e, CG13901, TfIIA-S, tRNA:Arg-ACG-1-4, NANS, dos, robo1, Dbp21E2, Nup50, CG4951, stmA, Arl8, BTBD9, Nmdmc, Nup98-96, Syt14, Cyfip, jub, FBgn0039450, MAGE, pre-mod(mdg4)-H, RpL5,
CG30394, Lerp, Pif1A, Aduk, rb, CG17490, snoRNA:Psi28S-1232, Sbf, PNUTS, CG5196, lncRNA:CR42646, CG34183, mir-3645, ZnT49B, CG1812, CG31220, MED6, Lztr1, sax, gukh, l(2)05714, Syx18, CG5653, Sry-beta, lig,
Ifrd1, grp, Mgat4a, EloA, CG12115, E(Pc), CG9641, neur, Prosalpha7, spin, AMPKalpha, Obp47b, pins, jb, RpL40, FBgn0265189, svp, fax, Aatf, asRNA:CR44653, CG32638, ATPCL, mei-38, CG5098, Rrp5,
pain, l(2)k05819, Usp7, mRpL1, snoRNA:229, Usp5, CR33222, CG6664, mir-308, HBS1, eRF3, Pez, Lrch, CG8176, CtBP, Pkn, Pi4KIIIalpha, lncRNA:CR44294, CSN4, Cdc5, Alg9, CG7564, Tip60, CG10139, sced,
CG9917, Neb-cGP, CG18766, CG17721, Clbn, mir-966, CG12343, CG7182, CG6324, CG5149, exex, Trp1, EloC, Taz, CG6689, Invadolysin, Spf45, pst, CG2059, CG10565, CG7326, Snapin, Gli, Bin1, CG10444,
MED20, Tsp42Ee, GstT2, Ctl2, Gclm, CG32147, Scamp, Sap47, CG1998, RpL24-like, CG6766, CG9171, Smn, DCTN4-p62, vers, Mvd, CG6937, vnc, CG5021, eEF1beta, Trx2, Spn, Gga, chb, Trap1,
RpS21, Samtor, asRNA:CR44381, RluA-2, CG33792, Zip99C, sturkopf, NitFhit, Wnk, CG7970, e(y)3, HSPC300, alpha4GT1, Nup54, MAPk-Ak2, CG8778, CG33062, san, Lim1, CG8520, CG34386, CG3632, Tsr1, lncRNA:roX2, CG33635,
CG2260, Sumo, shtd, CG3198, morgue, CG5112, tos, Ctf4, CG9662, CG16736, Alg3, Corin, CG8209, Mnn1, CG17292, Nurf-38, CG33230, syd, Usp14, ssp3, Ubc7, Mau2, retm, Septin1, AGO1,
Art8, RagC-D, Ugt316A1, p, CG9853, asRNA:CR43467, ksr, ND-49, Roe1, Nsf2, mir-3641, CG4496, Chc, Taf10b, mmy, CG3529, eag, CG8249, CG42306, Jupiter, fz4, CG5026, mthl7, Akt, Srrm1,
Trf4-1, Slik, mip130, CG6891, pre-mod(mdg4)-V, Sec16, Lint-1, mus312, chic, rad50, CG1275, kel, Hacl, Mgat1, Mitofilin, CG13339, rush, egh, Ankle2, BBS1, Rh4, roh, Rnb, msk, IFT52,
RpL13A, dikar, CG3337, CG30427, dgo, Dhc64C, ReepB, CG11964, lin-52, MTA1-like, CG6791, scat, lap, CG45218, CG17977, CG12849, Ddx1, CG10576, Nadsyn, CG9933, moi, Nt5c, snoRNA:Me28S-A774b, Uhg4, PIG-T,
CG4497, Syx5, cN-IIIB, twr, snoRNA:Me28S-G980, Galphas, CG10445, ATPsynCF6, CG9951, trio, del, SmE, Kdm4B, Mccc1, cdi, Ing5, CG30122, NTPase, Ced-12, CG44774, CenG1A, Gbeta5, pum, CG4119, CR43142,
udd, muskelin, CG31125, CG4984, CG12025, CG9485, CG9393, Lpt, mrj, RpLP1, CG8671, Uev1A, Fitm, CG34033, prod, snoRNA:Psi18S-1086, BBIP1, CG6428, nopo, Sin3A, asRNA:CR45479, scaRNA:MeU5-G38, Klp68D, LTV1, px,
Drice, CG14478, Pym, alpha-Man-Ib, CG3163, CG14860, Flacc, Mhcl, Vps45, vig2, RabX6, sgl, Coq6, enc, CG3226, asRNA:CR11538, ACXD, Vrp1, SA1, RpL34b, twin, skd, CG6659, asRNA:CR45828, RpS5a,
Atg1, CG7101, CG9674, ATPsynO, CG5056, fipi, CG6000, CG8745, tej, Prestin, lmgB, SNF4Agamma, ND-B22, CG2519, RhoGDI, Mrm2, CG15530, CG9240, Dhx15, CG7943, Fim, CG4709, Pex1, CG5516, fln,
Rai1, Kpc1, ocm, CG3407, RhoGEF3, ca, tra, sel, CG3045, RpL36A, CG2217, Sdhaf3, MBD-like, obe, Rich, CG2246, CG44303, AIMP2, Rab6, BthD, Ipo9, lncRNA:CR45321, Rab39, Vps60, Trl,
aurB, Hinfp, SERCA, CG10428, CG31776, Rbf2, KrT95D, Polr3D, CG6294, RpS4, CG34355, CG1648, Rpp25, Sec31, Reps, Smyd4-4, FBgn0051713, Dp1, spdi, FBgn0064123, eIF3j, klar, PSMG1, Tfb1, CG32100,
bonsai, roq, CG7974, HDAC1, Pc, CG8475, CG10859, msd1, Smyd5, CG13531, CG16986, pre-mod(mdg4)-AD, RpL23, Prp38, CG11788, Chchd3, AhcyL1, Prp40, CG6299, CG34200, Edem1, Rpp30, CG10286, CG46280, CG13994,
TRAM, CG4679, CG32264, CG14194, Adss, cyp33, eIF3g1, mahj, CG8617, mRpL21, Tmem43, CG32590, CG6685, Vha100-2, CG5004, mir-4918, His4r, CG7879, cg, CG14434, Agpat3, Lsm12a, ABCB7, CG7369, XNP,
CG5087, Hph, Rbf, anchor, Rh5, RpS30, CG13690, bic, sigmar, Vha68-2, CG2017, Nrg, CG5292, CG2310, Cyp4g15, CG1542, CG5323, CG8314, opa, CG7985, FBgn0261014, stck, sra, Vps28, CG3408,
CG10026, FBgn0285962, lncRNA:CR45472, CG6983, CG3165, Vps52, CR43670, Kr-h2, mts, CG2765, beta-PheRS, HUWE1, CG31224, PQBP1, milt, Graf, CG4318, mahe, rswl, asRNA:CR43629, MESK2

Factor: Rrp6
